Lhx9 (LIM homeobox protein 9)
Mus musculus, DoRothEA, low-confidence levels D and E

Confidence scale: A (highest, curated) to E (lowest, predicted from motifs or co-expression)

Confidence E, positive mode of regulation (432):
1110004F10Rik, 1110065P20Rik, 5730409E04Rik, Abca7, Abtb3, Acsf3, Acsl1, Add1, Adh1, Agpat4, AK157302, Akap9, Akt2, Aldh1a2, Aldh1b1, Allc, Ambra1, Anapc4, Ankle2, Ankrd28, Aoah, Apba2, Apip, Apol6, App,
Aqp9, Arfgef3, Arhgap18, Arhgap24, Arhgef18, Arid4b, Arl16, Arl4a, Armcx1, Asb8, Atp6v0a1, Atp6v0a4, Atp9b, B9d2, BC005537, BC031181, Bcas3, Bcat1, Bloc1s5, Bltp1, Brinp2, C1ql1, Ca14, Calcoco1, Calm1,
Caps2, Catip, Cct8, Cdhr1, Cdk8, Cdsn, Cemip2, Cep350, Cep76, Cfap65, Chd1, Chrd, Chrnb1, Clasp1, Cldn2, Clk3, Clstn3, Cma1, Cnga3, Cngb3, Col28a1, Colq, Copa, Coq10b, Cpeb4,
Crebrf, Crispld1, Cryl1, Csn1s1, Csnk1g1, Cyb5b, Cyp3a11, Cyp3a13, Cyp3a16, Cyp3a25, Cyp3a41a, Cyp3a41b, Cyp3a44, Cyp3a57, Cyp3a59, Dand5, Dcaf11, Dcp1a, Dele1, Dexi, Dhrs7c, Dhx35, Dicer1, Dkk2, Dmd,
Dnah6, Dnttip2, Dpp4, Dpp6, Dpp8, Dsg1a, Dsg1b, Dsg1c, Dtd1, Dthd1, Eif4g3, Elmo1, Elp1, Eml6, Enam, Eomes, Esrrb, Etfa, Fam174c, Fas, Fat4, Fbxl7, Fbxo25, Fcamr, Fhod3,
Foxp2, Frmd4a, Frmpd3, Fzd2, Gab1, Gabra4, Gabrg1, Gas7, Gcdh, Gdi2, Gip, Gjd4, Gng8, Gngt1, Golm1, Golt1b, Gpbp1, Gpr143, Gramd1c, Grap2, Grk6, Gsk3b, Gstk1, Guf1, H2bc14,
H3c15, H3c8, Hdhd2, Hepacam, Herc4, Hfe, Hipk3, Hivep3, Hmga1, Hmga1b, Hmgn1, Hmmr, Hmx3, Hoxd4, Hspa9, Hspbap1, Htra4, Ifna1, Ifna11, Ifna12, Ifna13, Ifna14, Ifna15, Ifna16, Ifna2,
Ifna4, Ifna5, Ifna6, Ifna7, Ifna9, Ifnab, Ift172, Ilf3, Inhba, Insc, Irx2, Isca1, Katnal2, Kcna1, Kcnj13, Kdm4c, Kif5b, Kif6, Kl, Klf14, Krt23, Krt25, Krt80, L3mbtl4, Laptm4a,
Larp1, Lca5l, Ldah, Limk2, Lmbrd2, Lmo2, Lonrf1, Lrch4, Lrrc2, Lrrc23, Lrrc4b, Ltbp1, Magee1, Malt1, Map1s, Map3k8, Mapk8, Marcks, Mcm9, Mdga1, Med8, Meox1, Mettl17, Mfap3l, Mgrn1,
Miga2, Mllt3, Mllt6, Mpped2, Mrpl51, Mrrf, Ms4a6b, Ms4a6c, Ms4a6d, Msh6, Msl1, Mybpc1, Mycbp2, Myh3, Myh9, Mysm1, Nagpa, Nav1, Ncapd2, Ncapg2, Neu1, Nfatc4, Nfxl1, Nkain4, Nkapd1,
Nmrk1, Npm2, Nrg1, Nrl, Nucb2, Nudt7, Nxt2, Or10h28, Or13a1, Or13c3, Or2h1, Or2h1b, Or2h2b, Or2h2c, Or2j3, Or2l5, Or52a5, Or52a5b, Or52w1, Or9q2, Oscp1, Otor, Ovch2, Pank1, Parp2,
Pcdh15, Pde4c, Pde4d, Pdzd2, Pepd, Pfdn4, Pias4, Picalm, Pik3c2a, Pik3c3, Pip5k1b, Piwil2, Plaa, Plaat3, Pnpo, Pnrc1, Prdm10, Prg4, Prkg1, Prpf4b, Prpf8, Prss1, Prss2, Prss3, Psmb1,
Psme3, Psors1c2, Pth2, Ptpn13, Rab3gap1, Ranbp9, Recql, Reg3a, Reg3b, Reg3d, Reg3g, Rerg, Rex1bd, Rftn1, Rictor, Rims1, Rnf133, Rnf150, Rps27a, Rps6kb1, Rsad2, Rtbdn, Ryr1, Samhd1, Scimp,
Scn4b, Scn8a, Sec14l1, Sec31a, Selenoo, Serpini2, Sgms2, Shcbp1, Slc17a1, Slc17a2, Slc18a1, Slc24a5, Slc25a19, Slc35d1, Slc35f4, Slc38a1, Slc5a12, Slc7a7, Slc7a8, Slfn1, Slfn2, Slfn3, Slfn4, Smtnl2, Snd1,
Sostdc1, Sox3, Sphk1, Sptlc2, Sri, Ssxa1, Ssxb1, Ssxb10, Ssxb13, Ssxb2, Ssxb3, Ssxb5, Ssxb6, Ssxb8, Ssxb9, Stambp, Stat1, Stat2, Stil, Stim2, Stk35, Ston2, Suclg2, Syne1, Syt14,
Szt2, Tal1, Tbc1d10a, Tbc1d20, Tbc1d4, Tcp1, Tecta, Tesk2, Tgm3, Tle3, Tlr4, Tmem161a, Tmem256, Tmem69, Tmem91, Tmprss15, Tnnc1, Tnrc6c, Tox2, Tpd52, Traf3ip2, Trdmt1, Trim31, Trp53bp1, Try10,
Try4, Try5, Tsga13, Ttc3, Tubgcp4, Ubr3, Uhmk1, Umod, Upf1, Usp1, Usp9y, Uty, Vgll4, Vma22, Vps13a, Vps39, Vps54, Vps8, Vti1a, Vwa3a, Vwc2, Wdr25, Wdr35, Yif1b, Ywhaq,
Zfp280d, Zfp382, Zfp644, Zfp655, Zfp78, Zic5, Zmynd11
